Mesoderm, Endoderm cells
Mus musculus, singleCellBase

Papers: Single-cell patterning and axis characterization in the murine and human definitive endoderm
Tissue: Endoderm cells

Markers, PMID 33106598 (2):
- Foxf1 (forkhead box F1)
- Hand1 (heart and neural crest derivatives expressed 1)
